# Complement pathway

Organism: Homo sapiens
Source: Human Protein Atlas

Genes (27):
C1QA, C1QBP, C1QC, C1RL, C1S, C2, C3, C4A, C4B, C4BPA, C4BPB, C5, C6, C7, C8A, C8B, C8G, C9, CD46, CD55, CFI, CLU, CR1, CR2, MASP2,
MBL2, SUSD4
